# Congenital generalized lipodystrophy type 2

Organism: Homo sapiens
Source: Orphanet rare diseases and associated genes

Associated genes (1):
- BSCL2 (BSCL2 lipid droplet biogenesis associated, seipin): disease-causing germline mutation(s), PMID:20301391

Identifier: ORPHA:696289
Parent terms: is a Congenital generalized lipodystrophy
